habenula development (GO:0021986)
Mus musculus, miEAA, GO Annotations indirect mature

microRNAs (15):
- mmu-miR-132-3p
- mmu-miR-145a-5p
- mmu-miR-290a-5p
- mmu-miR-291a-3p
- mmu-miR-292a-5p
- mmu-miR-294-5p
- mmu-miR-295-5p
- mmu-miR-340-5p
- mmu-miR-466d-5p
- mmu-miR-466i-5p
- mmu-miR-466k
- mmu-miR-466l-5p
- mmu-miR-5101
- mmu-miR-692
- mmu-miR-7a-5p
